Gene set: PMC3751846-pone.0072967.s003.xls-CHP-212 down-SYMBOL
Species: Homo sapiens
Database: Enrichr library Rummagene signatures
Study: PMC3751846
Set type: gene sets mined from supplementary tables of open-access papers
Resource: https://rummagene.com/

Labelled down (1904):
AADAT, ABI1, ABLIM1, ACBD5, ACOT1, ACOT11, ACOT2, ACOT4, ACOT7, ACP3, ACSF3, ACSM3, ACSS1, ACSS2, ACTRT3, ACVRL1, ACY1, ACYP1, ADA, ADAMTS1, ADAMTS19, ADAMTS5, ADAP1, ADAR, ADAT2,
ADCY3, ADCY7, ADGRA3, ADGRB3, ADGRF1, ADGRG1, ADGRL1, ADM2, ADORA1, ADORA2A, ADORA2B, AEN, AGBL2, AGBL5, AGPAT2, AGTRAP, AIF1L, AK2, ALDH1A3, ALDH1B1, ALDH1L2, ALG14, ALG8, ALKBH3, ALKBH4,
ALKBH8, ALPG, ALPI, ALPK1, ALPP, AMER1, AMPD3, AMY1A, AMY1B, AMY1C, AMY2A, AMY2B, ANGPT1, ANGPTL1, ANGPTL2, ANK2, ANKLE2, ANKRD1, ANKRD11, ANKRD37, ANO1, ANP32B, ANXA10, AP1S1, APBA2,
APOBEC3B, APOBEC3D, APOBEC3F, APOBEC3G, APOBEC3H, APOL1, APOL2, APOL3, APOL4, ARAP2, ARAP3, ARC, ARHGAP11A, ARHGAP15, ARHGAP17, ARHGAP22, ARHGEF16, ARHGEF6, ARID2, ARID4A, ARL4A, ARMC6, ARMCX2, ARPP21, ARRB1,
ARRDC2, ARSA, ARSB, ARSJ, AS3MT, ASB11, ASIC1, ASPH, ASPHD2, ASPSCR1, ASS1, ATAD3A, ATAD3B, ATAD3C, ATE1, ATP10B, ATP2B1, ATP5MC1, ATPAF1, ATXN1L, ATXN7L2, AUNIP, B3GALNT1, B3GNT6, B4GALNT1,
B4GALNT4, B4GALT2, B9D1, BACE2, BACH2, BANF1, BCAT1, BCCIP, BCL11A, BCL2, BCL2L14, BEGAIN, BEND3, BEND4, BEND5, BEX1, BEX2, BHLHE40, BHMT2, BID, BIRC3, BIRC5, BLOC1S2, BMPR1A, BNIPL,
BRF1, BRINP3, BRIX1, BRSK1, BTC, C1QTNF1, C1QTNF6, C2CD2, C8B, CA11, CA12, CA2, CA4, CAB39L, CABLES1, CABP1, CABP4, CABP7, CACNA2D1, CACNG6, CACYBP, CALB2, CALHM3, CALHM5, CALHM6,
CALML4, CALML5, CALY, CAMK1, CAMK1D, CAMKK2, CAMKV, CAMTA1, CAND2, CAPN12, CARD10, CARD11, CARD9, CASP4, CASP5, CASP8, CATSPER1, CAV1, CBR3, CC2D2A, CCAR2, CCDC106, CCDC116, CCDC136, CCDC146,
CCDC178, CCDC184, CCDC191, CCDC24, CCDC34, CCDC68, CCDC74A, CCDC74B, CCDC86, CCDC9B, CCNE1, CD14, CD200R1, CD200R1L, CD248, CD276, CD33, CD36, CD3G, CD44, CD52, CD55, CD79B, CD83, CD84,
CDAN1, CDC25A, CDC42EP1, CDC6, CDCA7, CDK14, CDK5RAP2, CDKAL1, CDKN1C, CDKN2A, CDKN2B, CDT1, CEACAM1, CEACAM5, CEACAM6, CEACAM7, CELF4, CEND1, CENPH, CENPO, CEP112, CEP41, CEP44, CEP70, CFAP300,
CFAP418, CFAP46, CFAP97, CFH, CFI, CFLAR, CGB1, CGB2, CGB3, CGB5, CGB7, CGB8, CHAF1A, CHCHD4, CHCHD6, CHD5, CHDH, CHN1, CHN2, CHODL, CHRFAM7A, CHRNA7, CHST15, CHST3, CIAO2A,
CIART, CIB2, CLDN15, CLDN24, CLDND2, CLIP1, CLN3, CLN6, CLPP, CLSTN1, CLSTN3, CMTM7, CNIH2, CNIH3, CNN2, CNNM1, CNNM2, CNRIP1, CNTN5, CNTNAP2, COA4, COA6, COA7, COG7, COL12A1,
COL26A1, COL4A6, COL6A6, COLEC10, COLEC11, COLEC12, COMT, COMTD1, COPS6, CPEB1, CPLX2, CPVL, CPXCR1, CRACD, CREB3L4, CREB5, CREBBP, CRH, CROCC, CRYGC, CSE1L, CSNK2A1, CSNK2A3, CSPG5, CSTPP1,
CT45A1, CT45A10, CT45A2, CT45A3, CT45A5, CT45A6, CT45A7, CT45A8, CT45A9, CT47A1, CT47A10, CT47A11, CT47A12, CT47A2, CT47A3, CT47A4, CT47A5, CT47A6, CT47A7, CT47A8, CT47A9, CT47B1, CT47C1, CTAG1A, CTAG1B,
CTBP2, CTBS, CTDSP1, CTDSPL, CTHRC1, CTPS2, CTRB1, CTRB2, CTSC, CTU1, CUBN, CYB561, CYP2A13, CYP2A6, CYP2A7, CYP2D6, CYP2D7, CYP4V2, CYRIA, DAXX, DAZAP1, DBF4, DBNDD1, DBNDD2, DBP,
DCAF15, DCAF4, DCAF4L1, DCAF4L2, DCLRE1A, DCLRE1C, DCN, DCTPP1, DDN, DDO, DDR1, DDX43, DDX54, DDX60, DEFB106A, DEFB106B, DENND11, DENND2B, DENND2D, DFFB, DGLUCY, DHODH, DHRS3, DHRS4, DHRS4L1,
DHRS4L2, DHRS9, DHRSX, DHX34, DHX37, DHX40, DIAPH2, DIO1, DIP2A, DIPK1B, DIXDC1, DKK1, DKK2, DLC1, DLG2, DLG4, DLL3, DLX3, DMRTA1, DNAJB5, DNAJC11, DNAJC12, DNAJC17, DNALI1, DNM1,
DNMT3A, DNPH1, DOC2A, DOCK2, DOK7, DPAGT1, DPF1, DPH2, DPH6, DPP6, DPP7, DRAM1, DRAM2, DRC3, DSC2, DTNA, DTNBP1, DTX3, DTYMK, DUSP26, DUT, DYNLRB1, DZIP3, E2F2, EBAG9,
ECE2, ECPAS, EDNRA, EEF1AKMT3, EFHD2, EFNA1, EGLN3, EHMT1, EIF2S2, ELF2, ELF4, ELMO1, ELOB, ELOVL3, ELOVL6, ELP5, EMG1, EMILIN1, EMP1, EMP3, ENG, ENO3, ENTPD7, ENTREP3, EPB41L3,
EPC1, EPG5, EPHA2, EPHA3, EPHA6, EPHB2, EPHB4, EPHX4, EPN2, EPOP, EPS8L2, EPS8L3, ERCC1, ERF, ERGIC1, ERLIN2, ESS2, ETNK2, ETV4, EVA1A, EVI2B, EXO1, EXOSC5, EYA1, EYA4,
F11, F12, F2RL1, FABP6, FAH, FAIM, FAM131C, FAM13C, FAM149A, FAM156A, FAM156B, FAM171A1, FAM193B, FAM216A, FAM24A, FAM24B, FAM47E, FAM47E-STBD1, FAM53A, FAM81B, FAM89A, FANCC, FAR2, FAS, FASTKD2,
FASTKD4, FBF1, FBLIM1, FBRS, FBXL13, FBXO11, FBXO17, FBXO22, FBXO32, FBXO4, FBXW7, FCGRT, FCHSD2, FDX2, FERMT1, FEZF1, FGD1, FGF13, FGF2, FGL2, FHOD3, FILIP1, FJX1, FKBP1A, FKBP1B,
FKBP1C, FKBP4, FKBP7, FKTN, FLNC, FLRT2, FOLR1, FOSL1, FOXL2, FREM1, FRMD3, FRMD4A, FRMD6, FSD1, FST, FSTL4, FUBP1, FUOM, FXYD5, G6PC2, GABPB1, GABRR1, GAL, GAL3ST3, GALC,
GALK1, GALK2, GALR1, GAR1, GART, GAS1, GASK1A, GASK1B, GATB, GBP1, GBP2, GBP3, GCC2, GDF15, GFRA2, GGT1, GGT2P, GGT3P, GGTLC1, GGTLC2, GGTLC3, GIMAP4, GINS2, GJA1, GJB2,
GLB1L2, GLI2, GLT8D2, GLYCTK, GMPR, GNAL, GNAO1, GNG4, GNG8, GPATCH4, GPD2, GPIHBP1, GPM6B, GPN3, GPR137C, GPR162, GPR22, GPRC5C, GPS1, GPSM1, GPX8, GRAP, GRAPL, GREB1, GREM2,
GRIA3, GRIK2, GSE1, GSTM1, GSTM5, GTF2H1, GTF2IRD1, GTF3C6, GTPBP10, GUCA2A, GUCA2B, GUCY1A1, GYS1, HAMP, HAND1, HARBI1, HAS2, HAUS5, HAVCR2, HCK, HCN1, HCRT, HCRTR1, HCST, HDAC7,
HDGF, HDHD5, HENMT1, HGH1, HGSNAT, HHEX, HLA-DRA, HMGA1, HMGN2, HNRNPA1, HNRNPA1L2, HNRNPA1L3, HNRNPDL, HNRNPM, HNRNPU, HOMER3, HOXA1, HOXB5, HOXC4, HOXC8, HOXD11, HPGD, HPS1, HR, HS3ST1,
HS6ST2, HSD17B1, HSD17B13, HSD17B2, HSPB3, HSPBAP1, HSPBP1, HTR3A, HTRA4, HUS1B, HYDIN, ICE1, ICE2, ICMT, IDO1, IER5L, IFI44, IFIH1, IFIT2, IFIT3, IFITM2, IFITM3, IFRD2, IFT57, IFT81,
IGDCC3, IGDCC4, IGF2BP1, IGF2BP3, IGFBP3, IGFBP5, IGSF9, IKBKE, IKZF2, IKZF5, IL11RA, IL17D, IL1RAPL1, IL27RA, IL2RG, IL4R, IL5, IL5RA, IL7, IL9R, ILDR2, IMPDH1, INAVA, ING5, INHBE,
INKA2, INPP5J, INS, INSYN1, INTS14, INTS6L, INTU, IPO5, IPO8, IQCB1, IRAG1, IRAK1, IRF6, IRS1, ISG20, ISLR2, ISOC2, ITGA4, ITGA5, ITGB7, ITIH6, ITPKB, ITPR3, ITPRIPL1, JADE1,
JADE2, JAG2, JAZF1, JPH1, KANK1, KANK4, KAT6B, KAZALD1, KBTBD11, KCMF1, KCNA5, KCND3, KCNE3, KCNH2, KCNH8, KCNIP4, KCNJ16, KCNJ8, KCNK18, KCNK2, KCNK4, KCNK7, KCNMA1, KCNN2, KCNQ1,
KCNV1, KCTD1, KCTD15, KDM4D, KDM4E, KDM4F, KIAA0825, KIF24, KLF11, KLHL14, KLHL23, KLHL3, KLHL38, KLRC2, KLRC4, KMT2E, KREMEN2, KRR1, KRT19, KRT20, KRT78, KRT79, KRT80, KRTAP10-1, KRTAP10-10,
KRTAP10-11, KRTAP10-12, KRTAP10-2, KRTAP10-3, KRTAP10-4, KRTAP10-5, KRTAP10-6, KRTAP10-8, KRTAP10-9, KRTAP4-11, L3MBTL3, L3MBTL4, LAMC3, LAMP5, LARS2, LAT, LBH, LBX2, LCE1B, LCE1C, LCE1E, LCLAT1, LDAF1, LDB2, LDB3,
LDHC, LEAP2, LEF1, LEPR, LGALSL, LGI1, LHB, LHFPL5, LHX6, LIG3, LIMCH1, LIMK1, LIMS1, LIN28B, LIN9, LINGO1, LMO1, LONRF2, LONRF3, LPAR1, LPAR2, LPL, LRATD2, LRIG3, LRRC17,
LRRC43, LRRC45, LRRC49, LRRC4B, LRRC7, LRRN3, LRRN4, LRRTM3, LRTOMT, LSP1, LTBP2, LY9, LYL1, LYPD1, LYPD6B, LYSMD1, LYSMD2, MACROH2A2, MAFF, MAGED1, MAGOH, MAGOHB, MAL2, MANSC1, MAOA,
MAP1LC3A, MAP2, MAP3K20, MAP3K7CL, MAP7D2, MAPK10, MAPK12, MAPK3, MAPKAP1, MAPKAPK3, MAPT, MARS2, MARVELD1, MASP2, MAT2B, MAX, MAZ, MB, MBP, MCM10, MCM2, MCM3, MCM5, MCM7, MCMBP,
MCOLN2, MCPH1, MCRIP2, MDFIC, MDH1B, MDK, ME3, MEAF6, MECR, MED16, MED17, MED24, MEGF11, MEIOB, MEIS3, MEIS3P1, MEIS3P2, METTL1, METTL18, METTL21A, METTL27, METTL4, METTL9, MFAP2, MGAT3,
MGAT4B, MGST1, MIA3, MICAL2, MIX23, MKS1, MKX, MLKL, MMACHC, MME, MMP1, MMP10, MMP19, MMP21, MND1, MNDA, MON1A, MORN4, MOV10, MOV10L1, MPP4, MRAP2, MRFAP1, MRFAP1L1, MRM1,
MRM2, MROH7, MRPL11, MRPL15, MRPL20, MRPL23, MRPL24, MRPL3, MRPL30, MRPL4, MRPL55, MRPS12, MRPS15, MRTO4, MS4A3, MSGN1, MSH5, MSI1, MSI2, MSL2, MSN, MT1X, MT2A, MTBP, MTCL3,
MTFP1, MTG1, MTHFD1, MTHFD1L, MTMR2, MTRF1, MTSS1, MTUS1, MTX1, MTX3, MUC1, MUC16, MUTYH, MVB12A, MVB12B, MX1, MX2, MXI1, MYB, MYBBP1A, MYBPC3, MYCN, MYD88, MYO19, MYO5C,
MYOF, MYPN, MZT2A, MZT2B, NAA16, NABP2, NACC2, NAGPA, NANOG, NANOGP1, NANOGP8, NANOS3, NAP1L1, NASP, NBEAL1, NCKAP5, NCS1, NDRG2, NDST1, NDUFAF8, NECAB1, NECTIN2, NEK10, NEK11, NEK6,
NET1, NEURL4, NEUROG1, NEUROG2, NEXN, NFATC3, NFATC4, NFIA, NFIC, NFKBIB, NFKBID, NHP2, NIBAN1, NIBAN3, NIP7, NIPAL2, NIPAL4, NKX2-2, NLE1, NLGN4X, NLGN4Y, NLRP1, NME1, NME1-NME2, NME2,
NME2P1, NME4, NME5, NMU, NOC2L, NOC4L, NOP16, NOS2, NOTCH3, NOX1, NOX4, NOXA1, NPAS3, NPL, NPM3, NPTX1, NPY, NPY1R, NPY5R, NR0B1, NR1D2, NR1H3, NR2C2AP, NRAP, NRCAM,
NRG1, NRG3, NRROS, NSG2, NSMAF, NT5E, NTHL1, NTN4, NTSR1, NUAK1, NUDCD1, NUDT9, NUFIP1, NUP210, NUP35, NUS1, NWD2, NXT1, NYNRIN, OAF, OAS3, OBP2A, OBP2B, OCIAD2, ODAD2,
OGFRL1, OGN, OMD, OPRM1, OR10AD1, OR10J1, OR11H4, OR1B1, OR2A5, OR2T12, OR2T33, OR2T8, OR3A1, OR3A3, OR4K15, OR51F2, OR5AP2, OR5M8, OR7E24, OR8U1, OR8U9, OR9A2, ORAI2, OSGIN2, OSR1,
OTUB2, OTUD4, OTUD7A, OXCT1, OXCT2, P2RX3, P2RX6, P2RY6, PACRGL, PACSIN3, PAFAH2, PAK1, PAK1IP1, PALM, PALM2AKAP2, PALMD, PANX2, PAPPA, PAQR5, PAQR7, PARD6G, PARP10, PARP12, PARP14, PARP3,
PARP8, PARP9, PASK, PBX1, PBX2, PBX4, PC, PCBP2, PCBP4, PCDH10, PCDH18, PCDHA1, PCDHA6, PCDHA8, PCDHA9, PCDHAC2, PCDHB10, PCDHB3, PCDHB5, PCDHB9, PCDHGC4, PCGF5, PCGF6, PCOLCE2, PCSK6,
PDC, PDE4A, PDE4D, PDE5A, PDE8B, PDE9A, PDGFB, PDGFRA, PDGFRB, PDZD2, PDZD4, PDZK1, PDZK1P1, PECR, PEF1, PEMT, PER2, PEX11A, PEX14, PEX26, PFAS, PGAM1, PGAM4, PGAM5, PGAP4,
PGLYRP3, PHEX, PHF11, PHF12, PHF19, PHF20L1, PHGDH, PHKB, PHLDA2, PHLDA3, PIGA, PIGB, PIGW, PIK3AP1, PIK3C2G, PIK3IP1, PILRB, PITX2, PIWIL4, PKIG, PKMYT1, PKN1, PKN3, PLA2G10, PLA2G4A,
PLAC1, PLCH1, PLCXD1, PLD6, PLEC, PLEKHA2, PLEKHA4, PLEKHA6, PLEKHG2, PLEKHG3, PLIN2, PLLP, PLPPR1, PLPPR4, PLPPR5, PLVAP, PLXND1, PMS2, PNKD, PNMA3, PNPT1, PODXL2, POGLUT3, POLD3, POLE2,
POLR1G, POLR1H, POLR3D, POLR3G, PON2, POPDC2, POPDC3, POU2F3, PPAN, PPAN-P2RY11, PPARG, PPFIBP2, PPHLN1, PPIL1, PPL, PPP1R14D, PPP1R8, PPRC1, PPT2, PRB1, PRB2, PRB3, PRB4, PRDM1, PRDM10,
PRDM13, PRDM7, PRDM9, PRG2, PRH1, PRH2, PRKCE, PRKCQ, PRKCZ, PROKR2, PRORP, PROX1, PRPH2, PRR19, PRR5, PRRT1, PRRT2, PRRX1, PRRX2, PRUNE2, PSD3, PSG1, PSG3, PSG4, PSG6,
PSG7, PSG8, PSG9, PSMB10, PSMB8, PSPH, PSTK, PSTPIP2, PTGES, PTGFR, PTGFRN, PTH2R, PTHLH, PTN, PTPA, PTPDC1, PTPMT1, PTPN3, PTPRE, PTPRF, PTPRO, PTPRU, PWWP2B, PXYLP1, PYCR1,
PYHIN1, QPCT, QRFPR, QTRT2, RAB11FIP1, RAB11FIP5, RAB12, RAB27A, RAB29, RAB36, RAB37, RAB3C, RAB3IL1, RAC2, RAC3, RAD51AP1, RAI14, RAMP1, RAMP2, RAP1GAP2, RAP2B, RAPGEF5, RARB, RASA3, RASAL3,
RASGRP3, RASL11B, RASSF2, RBBP6, RBBP9, RBL1, RBM10, RBM19, RBM24, RBM47, RBMS3, RBPMS, RBPMS2, RCAN1, RCC1L, RCCD1, RCHY1, RELL2, REM2, RERGL, REST, RFLNB, RFPL1, RFPL2, RFPL3,
RFPL4A, RFPL4AL1, RFTN1, RFTN2, RFX3, RFX7, RGS11, RGS12, RGS19, RHBDD3, RHOBTB1, RIMBP2, RIMS3, RIMS4, RIN1, RIN2, RIPPLY3, RNASE1, RND2, RNF112, RNF133, RNF14, RNF148, RNF152, RNF157,
RNF182, RNF186, RNF207, RNF212, RNF214, RNF32, RNF5, RNF6, RNFT2, ROBO2, ROBO3, ROPN1, ROPN1B, RPH3A, RPL13, RPL29, RPL36A, RPP30, RPRML, RPS24, RPS26, RPS26P11, RPS7, RRAD, RRAGD,
RRP12, RRP9, RRS1, RSPH10B, RSPH10B2, RSPH9, RTN4IP1, RTN4R, RTN4RL1, RUBCNL, RUNX2, RUNX3, RUSC2, S100A13, S100A2, S100A3, SAG, SALL4, SAMD13, SAPCD1, SBNO2, SCAMP1, SCARB1, SCG3, SCHIP1,
SCLY, SCMH1, SCN1B, SCN3A, SCRN2, SCX, SDC1, SDHAF1, SEBOX, SEC63, SELENOP, SELENOV, SEMA3A, SEMA4D, SENP3, SEPTIN12, SEPTIN3, SEPTIN5, SERPINB7, SERPINF1, SERTAD4, SFXN2, SFXN4, SGK1, SGMS2,
SGPP2, SH3BP1, SH3BP2, SH3RF1, SH3TC1, SH3YL1, SHANK3, SHC1, SHD, SHISA3, SHMT1, SHROOM3, SIGLEC6, SIGMAR1, SINHCAF, SIX4, SLAIN2, SLC10A4, SLC11A2, SLC16A14, SLC17A9, SLC18A1, SLC18B1, SLC19A1, SLC22A5,
SLC22A7, SLC25A15, SLC25A26, SLC25A3, SLC25A33, SLC25A43, SLC25A45, SLC27A2, SLC27A5, SLC27A6, SLC29A1, SLC29A2, SLC2A10, SLC35F2, SLC35G1, SLC35G2, SLC35G3, SLC35G4, SLC35G5, SLC35G6, SLC38A6, SLC38A8, SLC39A8, SLC44A4, SLC45A3,
SLC46A1, SLC47A1, SLC47A2, SLC5A6, SLC60A1, SLC6A15, SLC6A16, SLC7A1, SLC9B2, SLCO4A1, SLCO5A1, SLIT3, SLITRK1, SLITRK4, SLITRK5, SMAGP, SMC1A, SMC2, SMC4, SMCO4, SMIM11, SMIM8, SMO, SMPDL3A, SMTN,
SNAP25, SNAPC1, SNAPC5, SNTB1, SNX3, SOCS2, SOCS5, SORBS1, SORBS2, SORBS3, SORCS1, SORD, SOX12, SOX15, SOX18, SOX2, SOX6, SOX8, SP110, SP140, SP140L, SPACA9, SPART, SPATS1, SPDYE4,
SPEF2, SPEG, SPEM1, SPG21, SPIC, SPINK5, SPR, SPRY1, SPRY4, SPRYD4, SPTLC1, SRC, SRI, SRSF8, SSBP4, SSH3, SSPN, SSX1, SSX2, SSX2B, SSX3, SSX4, SSX4B, SSX5, SSX6P,
SSX7, SSX8P, SSX9P, ST3GAL6, ST6GAL1, ST6GALNAC6, ST7, ST8SIA3, STAT5A, STAT6, STC1, STEAP2, STEAP3, STING1, STK16, STMN1, STOX2, STPG2, STRA6, SULF2, SULT1A1, SULT1A2, SULT1A3, SULT1A4, SULT1C3,
SULT1C4, SVEP1, SVIL, SYDE1, SYNGR1, SYNPO2, SYT15, SYT15B, SYT4, SZT2, TACC2, TACR2, TAF1A, TAF3, TAF5L, TAF8, TAGLN3, TANGO6, TAP2, TARDBP, TBC1D12, TBC1D22B, TBC1D2B, TBKBP1, TBL1XR1,
TBL2, TBX1, TBX5, TCEA3, TCERG1, TCF12, TCIRG1, TCN2, TDP1, TDRD3, TEF, TENM4, TET1, TET3, TFAP2B, TFB2M, TFF2, TFPI, TGFA, TGFB3, TGFBI, TGIF1, TGIF2, TGM1, TH,
THAP4, THBS2, THRA, THSD4, THYN1, TIFA, TIMCC, TIMM10, TIMM17A, TIPIN, TKTL1, TLCD3A, TLCD4, TLE1, TLE5, TLK1, TLL1, TLR3, TLR6, TM4SF1, TM4SF4, TMC1, TMC6, TMEM100, TMEM117,
TMEM119, TMEM126A, TMEM128, TMEM144, TMEM17, TMEM218, TMEM268, TMEM38A, TMEM45A, TMEM52, TMEM54, TMEM63A, TMEM74B, TMEM80, TMEM94, TMIGD1, TMPO, TMPRSS11A, TMTC4, TMUB1, TNFAIP6, TNFRSF10A, TNFRSF10B, TNFRSF10C, TNFRSF10D,
TNFRSF11B, TNFRSF14, TNFRSF25, TNFSF12, TNFSF12-TNFSF13, TNS3, TOM1L1, TOMM40L, TOMT, TOX, TOX2, TPD52L1, TPM4, TRAF3IP2, TRAF5, TRAPPC10, TRAPPC2, TREM2, TRIB3, TRIL, TRIM17, TRIM46, TRIM47, TRIM55, TRIM59,
TRIM60, TRIM61, TRIOBP, TRIP10, TRIP6, TRMT44, TRMT61A, TRMU, TRPA1, TSC22D1, TSEN2, TSHZ3, TSKU, TSPAN32, TSPAN4, TTC27, TTC32, TTC33, TTLL6, TTYH2, TUB, TUBB1, TVP23B, TVP23C, TVP23C-CDRT4,
TWIST2, TXLNG, TXNRD2, TYRO3, UBA7, UBE2D2, UBE2E1, UBE2I, UBE2L6, UBE2S, UBXN11, UBXN8, UCK2, UFC1, UFD1, UGT1A6, UGT8, UHRF1, UNC5C, UQCC1, URB2, URI1, UROD, USF2, USH2A,
USP1, USP18, USP21, USP30, USP41P, USP42, USP46, USP48, UTP18, UTP25, VAPA, VEGFA, VEGFB, VPS35L, VWA5A, VWCE, WAPL, WASHC2A, WASHC2C, WDR17, WDR33, WDR35, WDR38, WDR4, WDR45,
WDR5, WDR74, WDR77, WDR86, WDR89, WIPF1, WIZ, WNT3, WNT7B, WWC1, XCL1, XCL2, XIRP2, XYLB, YDJC, ZAP70, ZBTB16, ZBTB2, ZBTB20, ZC3HAV1L, ZCCHC3, ZDHHC13, ZDHHC23, ZFP37, ZFP64,
ZFP69, ZFP91, ZHX2, ZKSCAN7, ZMAT1, ZMYND8, ZNF146, ZNF2, ZNF202, ZNF219, ZNF239, ZNF267, ZNF276, ZNF296, ZNF32, ZNF341, ZNF358, ZNF365, ZNF367, ZNF407, ZNF423, ZNF436, ZNF462, ZNF48, ZNF486,
ZNF506, ZNF507, ZNF521, ZNF524, ZNF532, ZNF583, ZNF605, ZNF618, ZNF667, ZNF670, ZNF679, ZNF687, ZNF689, ZNF692, ZNF703, ZNF722, ZNF735, ZNF764, ZNF771, ZNF827, ZNF836, ZNF841, ZNF852, ZNF880, ZP3,
ZRANB3, ZWILCH, ZXDA, ZXDB
